GO term: mitochondrial matrix
Species: Canis lupus familiaris
Database: Gene Ontology annotations
Description: The gel-like material, with considerable fine structure, that lies in the matrix space, or lumen, of a mitochondrion. It contains the enzymes of the tricarboxylic acid cycle and, in some organisms, the enzymes concerned with fatty acid oxidation.
Identifier: GO:0005759
Synonyms: mitochondrial lumen
Parent terms: is a intracellular organelle lumen; part of mitochondrion
Child terms with annotated genes: PAM complex, Tim23 associated import motor (6); gamma DNA polymerase complex (2); mitochondrial ribosome (83); mitochondrial endopeptidase Clp complex (1); mitochondrial fatty acid beta-oxidation multienzyme complex (2); mitochondrial processing peptidase complex (3); mitochondrial nucleoid (35)
Aspect: cellular component
Evidence codes: IBA biological aspect of ancestor; IEA electronic annotation; ISS sequence or structural similarity

Genes annotated directly (13):
- DLD (dihydrolipoamide dehydrogenase): located in, IEA; ISS
- FASTKD2 (FAST kinase domains 2): is active in, IBA; IEA | located in, IEA
- ANGEL2 (angel homolog 2): is active in, IBA; IEA
- CDK1 (cyclin dependent kinase 1): colocalizes with, IEA
- SIRT3 (sirtuin 3): located in, IEA | part of, IEA
- HSPA9 (heat shock protein family A (Hsp70) member 9): is active in, IEA | located in, IEA; ISS
- HSPD1 (heat shock protein family D (Hsp60) member 1): is active in, IBA | located in, IEA; ISS
- NDUFA10 (NADH:ubiquinone oxidoreductase subunit A10): located in, IEA; ISS
- PTCD1 (pentatricopeptide repeat domain 1): is active in, IBA; IEA | located in, IEA
- FOXO3 (forkhead box O3): colocalizes with, IBA; IEA | located in, IEA
- NRDC (nardilysin convertase): is active in, IBA; IEA
- CASQ1 (calsequestrin 1): located in, IEA; ISS
- ALKBH7 (alkB homolog 7): located in, IEA | part of, IEA

Genes annotated directly: is active in, IEA (22):
AASS, BCAT2, COQ3, ACAT1, MCCC2, FH, ALDH5A1, ME3, CDK5RAP1, MRM3, IDH3A, TRMT10C, SDHD, HINT2, RBFA, COX10, NADK2, OGDH, GLS, GADD45GIP1, DHTKD1, SDHA

Genes annotated directly: is active in, IBA | located in, IEA (40):
A0A8I3NB96, A0A8I3NEA6, A0A8I3RYV1, ACSM3, ACSM5, AK3, AK4, BOLA3, C1QBP, CLPX, ERAL1, ETFBKMT, FASTKD1, FASTKD3, FASTKD4, GLRX5, IBA57, LACTB2, LOC102157398, LOC106559685, LOC119877695, LOC479821, LONP1, LYRM7, MIPEP,
MLYCD, MTERF1, MTERF2, NAGS, NSUN3, PDPR, PITRM1, PUSL1, SARDH, SIRT4, SPATA18, TFB1M, THEM5, TRMT5, TRUB2

Genes annotated directly: located in, IEA (139):
- A0A8I3PR58
- A0A8I3PW20
- A0A8I3PX73
- A0A8I3QHB2
- AADAT (aminoadipate aminotransferase)
- ACADL (acyl-CoA dehydrogenase long chain)
- ACADM (acyl-CoA dehydrogenase medium chain)
- ACADSB (acyl-CoA dehydrogenase short/branched chain)
- ACOT11 (acyl-CoA thioesterase 11)
- ACOT13 (acyl-CoA thioesterase 13)
- ACOT7 (acyl-CoA thioesterase 7)
- ACSS1 (acyl-CoA synthetase short chain family member 1)
- ACSS3 (acyl-CoA synthetase short chain family member 3)
- ADHFE1 (alcohol dehydrogenase iron containing 1)
- ADPRS (ADP-ribosylserine hydrolase)
- ALAS2 (5'-aminolevulinate synthase 2)
- AURKAIP1 (aurora kinase A interacting protein 1)
- BCKDHA (branched chain keto acid dehydrogenase E1 subunit alpha)
- BCKDK (branched chain keto acid dehydrogenase kinase)
- BDH1 (3-hydroxybutyrate dehydrogenase 1)
- BLOC1S1 (biogenesis of lysosomal organelles complex 1 subunit 1)
- CBR4 (carbonyl reductase 4)
- CCAR2 (cell cycle and apoptosis regulator 2)
- CLPP (caseinolytic mitochondrial matrix peptidase proteolytic subunit)
- COASY (Coenzyme A synthase)
- COQ5 (coenzyme Q5, methyltransferase)
- CS (citrate synthase)
- DAP3 (death associated protein 3)
- DARS2 (aspartyl-tRNA synthetase 2, mitochondrial)
- DHX30 (DExH-box helicase 30)
- DLAT (dihydrolipoamide S-acetyltransferase)
- DNAJA3 (DnaJ heat shock protein family (Hsp40) member A3)
- EARS2 (glutamyl-tRNA synthetase 2, mitochondrial)
- ECHS1 (enoyl-CoA hydratase, short chain 1)
- ETFA (electron transfer flavoprotein subunit alpha)
- ETFB (electron transfer flavoprotein subunit beta)
- FARS2 (phenylalanyl-tRNA synthetase 2, mitochondrial)
- FASTK (Fas activated serine/threonine kinase)
- FASTKD5 (FAST kinase domains 5)
- FDX1 (ferredoxin 1)
- FDX2 (ferredoxin 2)
- GCDH (glutaryl-CoA dehydrogenase)
- GFM1 (G elongation factor mitochondrial 1)
- GFM2 (GTP dependent ribosome recycling factor mitochondrial 2)
- GRPEL1 (GrpE like 1, mitochondrial)
- GRSF1 (G-rich RNA sequence binding factor 1)
- GUF1 (GTP binding elongation factor GUF1)
- HADH (hydroxyacyl-CoA dehydrogenase)
- HAGH (hydroxyacylglutathione hydrolase)
- HMGCL (3-hydroxy-3-methylglutaryl-CoA lyase)
- HSD17B8 (hydroxysteroid 17-beta dehydrogenase 8)
- IARS2 (isoleucyl-tRNA synthetase 2, mitochondrial)
- LARS2 (leucyl-tRNA synthetase 2, mitochondrial)
- LOC102151128 (nucleoside diphosphate kinase, mitochondrial-like)
- LOC477562 (proline dehydrogenase 1, mitochondrial)
- LOC479822 (acyl-coenzyme A synthetase ACSM2A, mitochondrial)
- LRPPRC (leucine rich pentatricopeptide repeat containing)
- LRRK2 (leucine rich repeat kinase 2)
- MAIP1 (matrix AAA peptidase interacting protein 1)
- MARS2 (methionyl-tRNA synthetase 2, mitochondrial)
- MCAT (malonyl-CoA-acyl carrier protein transacylase)
- MCCC1 (methylcrotonyl-CoA carboxylase subunit 1)
- METTL15 (methyltransferase like 15)
- METTL17 (methyltransferase like 17)
- METTL4 (methyltransferase 4, N6-adenosine)
- MMUT (methylmalonyl-CoA mutase)
- MOCS1 (molybdenum cofactor synthesis 1)
- MRM1 (mitochondrial rRNA methyltransferase 1)
- MRM2 (mitochondrial rRNA methyltransferase 2)
- MRPL12 (mitochondrial ribosomal protein L12)
- MRPL44 (mitochondrial ribosomal protein L44)
- MTG1 (mitochondrial ribosome associated GTPase 1)
- MTG2 (mitochondrial ribosome associated GTPase 2)
- MTHFD2 (methylenetetrahydrofolate dehydrogenase (NADP+ dependent) 2, methenyltetrahydrofolate cyclohydrolase)
- MTHFD2L (methylenetetrahydrofolate dehydrogenase (NADP+ dependent) 2 like)
- MTHFS (methenyltetrahydrofolate synthetase)
- MTIF2 (mitochondrial translational initiation factor 2)
- MTRES1 (mitochondrial transcription rescue factor 1)
- NARS2 (asparaginyl-tRNA synthetase 2, mitochondrial)
- NDUFA9 (NADH:ubiquinone oxidoreductase subunit A9)
- NDUFAF8 (NADH:ubiquinone oxidoreductase complex assembly factor 8)
- NEURL4 (neuralized E3 ubiquitin protein ligase 4)
- NFS1 (NFS1 cysteine desulfurase)
- NIPSNAP1 (nipsnap homolog 1)
- NIPSNAP2 (nipsnap homolog 2)
- NME4 (NME/NM23 nucleoside diphosphate kinase 4)
- NME6 (NME/NM23 nucleoside diphosphate kinase 6)
- NUBPL (NUBP iron-sulfur cluster assembly factor, mitochondrial)
- OGDHL (oxoglutarate dehydrogenase L)
- OTC (ornithine transcarbamylase)
- PARS2 (prolyl-tRNA synthetase 2, mitochondrial)
- PC (pyruvate carboxylase)
- PCCA (propionyl-CoA carboxylase subunit alpha)
- PCCB (propionyl-CoA carboxylase subunit beta)
- PDE12 (phosphodiesterase 12)
- PDHX (pyruvate dehydrogenase complex component X)
- PDK1 (pyruvate dehydrogenase kinase 1)
- PDK2 (pyruvate dehydrogenase kinase 2)
- PDK3 (pyruvate dehydrogenase kinase 3)
- PDK4 (pyruvate dehydrogenase kinase 4)
- PGK1 (phosphoglycerate kinase 1)
- PMPCA (peptidase, mitochondrial processing subunit alpha)
- PMPCB (peptidase, mitochondrial processing subunit beta)
- PNPT1 (polyribonucleotide nucleotidyltransferase 1)
- POLDIP2 (DNA polymerase delta interacting protein 2)
- POLG (DNA polymerase gamma, catalytic subunit)
- POLG2 (DNA polymerase gamma 2, accessory subunit)
- POLRMT (RNA polymerase mitochondrial)
- PPM1K (protein phosphatase, Mg2+/Mn2+ dependent 1K)
- PPTC7 (protein phosphatase targeting COQ7)
- PRIMPOL (primase and DNA directed polymerase)
- PTCD3 (pentatricopeptide repeat domain 3)
- PYROXD2 (pyridine nucleotide-disulphide oxidoreductase domain 2)
- REXO2 (RNA exonuclease 2)
- RPS3 (ribosomal protein S3)
- RPUSD3 (RNA pseudouridine synthase D3)
- RTN4IP1 (reticulon 4 interacting protein 1)
- SARS2 (seryl-tRNA synthetase 2, mitochondrial)
- SDHAF1 (succinate dehydrogenase complex assembly factor 1)
- SDHAF2 (succinate dehydrogenase complex assembly factor 2)
- SIRT5 (sirtuin 5)
- SOD2 (superoxide dismutase 2)
- STAR (steroidogenic acute regulatory protein)
- SUCLA2 (succinate-CoA ligase ADP-forming subunit beta)
- SUPV3L1 (Suv3 like RNA helicase)
- TARS2 (threonyl-tRNA synthetase 2, mitochondrial)
- TEFM (transcription elongation factor, mitochondrial)
- TFAM (transcription factor A, mitochondrial)
- TFB2M (transcription factor B2, mitochondrial)
- TIMM44 (translocase of inner mitochondrial membrane 44)
- TMLHE (trimethyllysine hydroxylase, epsilon)
- TOP3A (DNA topoisomerase III alpha)
- TRAP1 (TNF receptor associated protein 1)
- TSFM (Ts translation elongation factor, mitochondrial)
- TST (thiosulfate sulfurtransferase)
- TTC5 (tetratricopeptide repeat domain 5)
- UQCC2 (ubiquinol-cytochrome c reductase complex assembly factor 2)
- WARS2 (tryptophanyl tRNA synthetase 2, mitochondrial)
- YWHAG (tyrosine 3-monooxygenase/tryptophan 5-monooxygenase activation protein gamma)

Genes annotated directly: is active in, IEA | located in, IEA (17):
- RPUSD4 (RNA pseudouridine synthase D4)
- DLST (dihydrolipoamide S-succinyltransferase)
- SUCLG2 (succinate-CoA ligase GDP-forming subunit beta)
- ALAS1 (5'-aminolevulinate synthase 1)
- FLAD1 (flavin adenine dinucleotide synthetase 1)
- MTHFD1L (methylenetetrahydrofolate dehydrogenase (NADP+ dependent) 1 like)
- PDSS1 (decaprenyl diphosphate synthase subunit 1)
- DBT (dihydrolipoamide branched chain transacylase E2)
- FPGS (folylpolyglutamate synthase)
- NMNAT3 (nicotinamide nucleotide adenylyltransferase 3)
- ALDH4A1 (aldehyde dehydrogenase 4 family member A1)
- SHMT2 (serine hydroxymethyltransferase 2)
- ALDH18A1 (aldehyde dehydrogenase 18 family member A1)
- ABAT (4-aminobutyrate aminotransferase)
- PRORP (protein only RNase P catalytic subunit)
- GTPBP10 (GTP binding protein 10)
- ME2 (malic enzyme 2)

Genes annotated directly: is active in, IBA (7):
- PDE2A (phosphodiesterase 2A)
- ISCU (iron-sulfur cluster assembly enzyme)
- A0A8I3NAJ9
- EXD2 (exonuclease 3'-5' domain containing 2)
- FDPS (farnesyl diphosphate synthase)
- DMGDH (dimethylglycine dehydrogenase)
- A0A8I3NLQ4

Genes annotated directly: colocalizes with, IBA (5):
- LOC487020 (G2/mitotic-specific cyclin-B1-like)
- A0A8I3PB01
- A0A8I3MVX6
- CCNB1 (cyclin B1)
- A0A8I3NMS6

Genes annotated directly: located in, ISS; IEA (6):
ATG4D NGB PDHA1 RAD51 TP53 TUFM

Further genes annotated to more specific terms (93):
- A0A8I3N0W2
- A0A8I3N334
- A0A8I3N464
- A0A8I3NDK1
- A0A8I3NG76
- A0A8I3P345
- A0A8I3PV32
- A0A8I3PY96
- A0A8I3RRS8
- A0A8I3S0L7
- A0A8I3S5D6
- A0A8I3S5U4
- ATAD3A (ATPase family AAA domain containing 3A)
- CHCHD1 (coiled-coil-helix-coiled-coil-helix domain containing 1)
- DDX28 (DEAD-box helicase 28)
- DNA2 (DNA replication helicase/nuclease 2)
- DNAJC15 (DnaJ heat shock protein family (Hsp40) member C15)
- DNAJC19 (DnaJ heat shock protein family (Hsp40) member C19)
- ELAC2 (elaC ribonuclease Z 2)
- HADHA (hydroxyacyl-CoA dehydrogenase trifunctional multienzyme complex subunit alpha)
- HSD17B10 (hydroxysteroid 17-beta dehydrogenase 10)
- LOC102152446 (coronin-7)
- LOC119868860 (39S ribosomal protein L21, mitochondrial-like)
- LOC119868876 (39S ribosomal protein L21, mitochondrial-like)
- LOC481043 (trifunctional enzyme subunit beta, mitochondrial-like)
- LRRC59 (leucine rich repeat containing 59)
- MRPL10 (mitochondrial ribosomal protein L10)
- MRPL11 (mitochondrial ribosomal protein L11)
- MRPL13 (mitochondrial ribosomal protein L13)
- MRPL15 (mitochondrial ribosomal protein L15)
- MRPL16 (mitochondrial ribosomal protein L16)
- MRPL18 (mitochondrial ribosomal protein L18)
- MRPL19 (mitochondrial ribosomal protein L19)
- MRPL2 (mitochondrial ribosomal protein L2)
- MRPL20 (mitochondrial ribosomal protein L20)
- MRPL22 (mitochondrial ribosomal protein L22)
- MRPL23 (mitochondrial ribosomal protein L23)
- MRPL24 (mitochondrial ribosomal protein L24)
- MRPL27 (mitochondrial ribosomal protein L27)
- MRPL28 (mitochondrial ribosomal protein L28)
- MRPL3 (mitochondrial ribosomal protein L3)
- MRPL30 (mitochondrial ribosomal protein L30)
- MRPL32 (mitochondrial ribosomal protein L32)
- MRPL35 (mitochondrial ribosomal protein L35)
- MRPL36 (mitochondrial ribosomal protein L36)
- MRPL37 (mitochondrial ribosomal protein L37)
- MRPL38 (mitochondrial ribosomal protein L38)
- MRPL39 (mitochondrial ribosomal protein L39)
- MRPL4 (mitochondrial ribosomal protein L4)
- MRPL40 (mitochondrial ribosomal protein L40)
- MRPL41 (mitochondrial ribosomal protein L41)
- MRPL42 (mitochondrial ribosomal protein L42)
- MRPL43 (mitochondrial ribosomal protein L43)
- MRPL46 (mitochondrial ribosomal protein L46)
- MRPL47 (mitochondrial ribosomal protein L47)
- MRPL48 (mitochondrial ribosomal protein L48)
- MRPL49 (mitochondrial ribosomal protein L49)
- MRPL50 (mitochondrial ribosomal protein L50)
- MRPL51 (mitochondrial ribosomal protein L51)
- MRPL52 (mitochondrial ribosomal protein L52)
- MRPL54 (mitochondrial ribosomal protein L54)
- MRPL55 (mitochondrial ribosomal protein L55)
- MRPL57 (mitochondrial ribosomal protein L57)
- MRPL58 (mitochondrial ribosomal protein L58)
- MRPL9 (mitochondrial ribosomal protein L9)
- MRPS11 (mitochondrial ribosomal protein S11)
- MRPS12 (mitochondrial ribosomal protein S12)
- MRPS14 (mitochondrial ribosomal protein S14)
- MRPS15 (mitochondrial ribosomal protein S15)
- MRPS17L (mitochondrial ribosomal protein S17 like)
- MRPS18A (mitochondrial ribosomal protein S18A)
- MRPS18B (mitochondrial ribosomal protein S18B)
- MRPS18C (mitochondrial ribosomal protein S18C)
- MRPS2 (mitochondrial ribosomal protein S2)
- MRPS21 (mitochondrial ribosomal protein S21)
- MRPS22 (mitochondrial ribosomal protein S22)
- MRPS25 (mitochondrial ribosomal protein S25)
- MRPS26 (mitochondrial ribosomal protein S26)
- MRPS27 (mitochondrial ribosomal protein S27)
- MRPS28 (mitochondrial ribosomal protein S28)
- MRPS30 (mitochondrial ribosomal protein S30)
- MRPS31 (mitochondrial ribosomal protein S31)
- MRPS34 (mitochondrial ribosomal protein S34)
- MRPS35 (mitochondrial ribosomal protein S35)
- MRPS5 (mitochondrial ribosomal protein S5)
- MRPS7 (mitochondrial ribosomal protein S7)
- MRPS9 (mitochondrial ribosomal protein S9)
- MTNAP1 (mitochondrial nucleoid associated protein 1)
- POLQ (DNA polymerase theta)
- SSBP1 (single stranded DNA binding protein 1)
- TERT (telomerase reverse transcriptase)
- TWNK (twinkle mtDNA helicase)
- UQCRC1 (ubiquinol-cytochrome c reductase core protein 1)
